GO term: neuromuscular process controlling balance
Species: Homo sapiens
Database: Gene Ontology annotations
Description: Any process that an organism uses to control its balance, the orientation of the organism (or the head of the organism) in relation to the source of gravity. In humans and animals, balance is perceived through visual cues, the labyrinth system of the inner ears and information from skin pressure receptors and muscle and joint receptors.
Identifier: GO:0050885
Parent terms: is a neuromuscular process
Child terms with annotated genes: equilibrioception (6)
Aspect: biological process
Evidence codes: IEA electronic annotation; IGI genetic interaction; IMP mutant phenotype; ISS sequence or structural similarity

Genes annotated directly (6):
- TIFAB (TIFA inhibitor): involved in, IGI with DCANP1, NEUROG1 PMID:23419067
- NRXN1 (neurexin 1): acts upstream of, ISS PMID:19822762
- NEUROG1 (neurogenin 1): involved in, IGI with TIFAB, DCANP1 PMID:23419067
- DCANP1 (dendritic cell associated nuclear protein 1): involved in, IGI with TIFAB, NEUROG1 PMID:23419067
- SHANK1 (SH3 and multiple ankyrin repeat domains 1): involved in, ISS; IEA
- PAFAH1B1 (platelet activating factor acetylhydrolase 1b regulatory subunit 1): involved in, IMP PMID:9063735

Genes annotated directly: involved in, ISS (4):
SHANK3, CLN3, TPP1, REST

Genes annotated directly: involved in, IEA (4):
- CNTNAP1 (contactin associated protein 1)
- DLG4 (discs large MAGUK scaffold protein 4)
- NLGN2 (neuroligin 2)
- USH1C (USH1 protein network component harmonin)

Shown not to apply (1):
- NRXN1 : involved in, IMP PMID:19896112

Further genes annotated to more specific terms (5):
- USH1G (USH1 protein network component sans)
- PCDH15 (protocadherin related 15)
- MYO7A (myosin VIIA)
- CDH23 (cadherin related 23)
- CLRN1 (clarin 1)
